Organism: Homo sapiens
Source: Harmonizome dataset Reactome Pathways 2014
Set type: pathway

Genes (19):
- LPIN3 (lipin 3)
- CHPT1 (choline phosphotransferase 1)
- CHKA (choline kinase alpha)
- PCYT1B (phosphate cytidylyltransferase 1B, choline)
- SLC44A5 (solute carrier family 44 member 5)
- SLC44A2 (solute carrier family 44 member 2 (CTL2 blood group))
- CHAT (choline O-acetyltransferase)
- LPIN1 (lipin 1)
- LPIN2 (lipin 2)
- SLC44A4 (solute carrier family 44 member 4)
- ACHE (acetylcholinesterase (Yt blood group))
- PCYT1A (phosphate cytidylyltransferase 1A, choline)
- BCHE (butyrylcholinesterase)
- PHOSPHO1 (phosphoethanolamine/phosphocholine phosphatase 1)
- CEPT1 (choline/ethanolamine phosphotransferase 1)
- SLC44A3 (solute carrier family 44 member 3)
- CHKB (choline kinase beta)
- PEMT (phosphatidylethanolamine N-methyltransferase)
- SLC44A1 (solute carrier family 44 member 1)

Set: Synthesis of PC
Link: http://www.reactome.org/PathwayBrowser/#/R-HSA-1483191
